Organism: Homo sapiens
Source: Harmonizome dataset GeneRIF Biological Term Annotations
Set type: biological term
Association: gene-biological term associations from literature-supported statements describing functions of genes
Measurement: association by literature curation

Genes (8):
ADM, ADRA1A, ADRB3, CSF1, FABP1, NFIA, PTGS2, RTN4

Set: ureteral
